Kinase: STK32B (serine/threonine kinase 32B)
Species: Homo sapiens
Database: KEA3, PhosphoNetworks.rawKSI library
Content: substrates found on protein microarrays (PhosphoNetworks)

Substrates (42):
ZDHHC11, BCL2L11, CSRP3, CFAP20, ZNF707, SSX4, SFMBT1, PRKACA, FGR, ZNF160, EIF4B, CHEK1, ZBED1, HNRNPK, KDM3B, RNASE8, OTUD7B, NCBP2, SPAG7, RUNX1T1, AURKC, EEF1D, MTA1, ZNF556, ARRDC4,
GNA12, RPS6KA2, MDFI, FOXN3, CSNK2A2, CCNK, PAIP1, MIS18BP1, SNW1, DAPK2, ZFAND5, NUP133, CD99L2, PDS5A, CTTN, SOX10, RBM46
